assembly
Homo sapiens, Harmonizome dataset GeneRIF Biological Term Annotations

Set type: biological term
Association: gene-biological term associations from literature-supported statements describing functions of genes
Measurement: association by literature curation

Genes (1237):
ABCA1, ABCB1, ABCC6, ABCC8, ABCC9, ABCE1, ABI1, ABL1, ACAD9, ACAN, ACD, ACO1, ACTB, ACTG1, ACTR2, ACTR3, ADAM10, ADIPOQ, ADSL, AGER, AGO2, AGTR1, AHCTF1, AIFM1, AIM2,
AIMP1, AJUBA, AKAP9, AMFR, AMOT, ANAPC1, ANAPC10, ANAPC15, ANG, ANK3, ANO1, ANOS1, ANXA1, ANXA2, ANXA4, ANXA5, ANXA6, AP3B1, AP3D1, AP3M1, APAF1, APC, APH1A, APH1B, APLF,
APOA1, APOB, APOBEC3G, APOC2, APOC3, APOE, APOH, APP, AQP1, AQP4, AQP5, AR, ARAP3, AREG, ARF6, ARFGAP2, ARHGAP31, ARHGAP5, ARHGEF18, ARL13B, ARL2, ARR3, ARRB2, ASF1A, ASF1B,
ATIC, ATM, ATP1A2, ATP2A2, ATP5F1E, ATP6V1H, ATRX, ATXN1, ATXN2L, AURKA, AURKB, AURKC, AXL, B2M, BAG3, BAG6, BAHD1, BAIAP2, BANF1, BAX, BBIP1, BCAR1, BCR, BCS1L, BGN,
BIRC5, BLM, BRAP, BRCA1, BRCA2, BRD2, BRD4, BSG, BST2, BTBD1, BTBD2, BTRC, BUB1, BUB1B, BYSL, C1QA, C1QB, C1QC, C3, C4A, C4B, C5, C6, C7, C9,
CALCA, CALCRL, CALR, CAND1, CANX, CAPRIN2, CARD11, CASP1, CASP3, CASP8, CASP9, CASR, CAV1, CAV2, CAV3, CBFB, CBL, CBX5, CCDC39, CCDC40, CCDC69, CCL5, CCNA2, CCNB1, CCND1,
CCP110, CCR5, CD151, CD1D, CD247, CD2BP2, CD3D, CD3E, CD3G, CD4, CD44, CD55, CD59, CD63, CD81, CD9, CDAN1, CDC20, CDC23, CDC25C, CDC27, CDC34, CDC42, CDC6, CDC7,
CDH1, CDH2, CDHR2, CDHR5, CDK1, CDK2, CDK4, CDK5, CDK9, CDKN1A, CDKN1B, CDKN2A, CENPA, CENPB, CENPC, CENPF, CENPT, CENPW, CEP164, CEP192, CEP57, CEP70, CETN2, CFB, CFHR4,
CFL1, CFLAR, CFTR, CHAF1A, CHAF1B, CHCHD2, CHCHD3, CHD1, CHD2, CHD4, CHFR, CHM, CHMP1A, CHMP3, CHRNA4, CHRNA7, CHRNB2, CIAO1, CIAO2A, CIAO2B, CIITA, CKAP5, CLDN14, CLDN3, CLDN5,
CLIP1, CLN3, CLTA, CLTC, CLU, CNKSR3, CNOT12, CNP, COA1, COA3, COA5, COA6, COA7, COBL, COIL, COL10A1, COL1A1, COL4A3, COL4A4, COL4A5, COL6A1, COL6A2, COL6A4P1, COL6A4P2, COL6A5,
COL6A6, COL9A1, COMP, COPS2, CORO7, COX17, COX20, COX4I1, COX5A, COX6A1, COX7A2L, COX7B, CPEB1, CPLX1, CPSF2, CPSF3, CR1, CREB1, CRK, CRYAA, CRYAB, CRYBB1, CRYBB2, CSF2RA, CSF2RB,
CSMD1, CSNK2A1, CSPP1, CTH, CTNNA1, CTNND1, CTPS1, CTTN, CUBN, CUL3, CUL4A, CUL5, CWC22, CXCL8, CXCR4, CYBA, CYBB, CYLD, CYP27A1, CYTH2, DAAM1, DAPK1, DAPK3, DAW1, DAXX,
DCLRE1C, DCN, DCTN1, DDB1, DDB2, DDX10, DDX20, DDX39B, DDX42, DDX46, DDX5, DDX56, DDX6, DEFB4A, DERL1, DES, DGAT1, DGKZ, DHPS, DHX58, DIAPH1, DIAPH3, DICER1, DIO2, DIS3,
DISC1, DKC1, DLAT, DLGAP5, DMD, DNAAF1, DNAAF11, DNAAF3, DNAAF4, DNM1, DNM1L, DNMT1, DOCK1, DRAP1, DRC1, DSC3, DSG1, DSG3, DUSP4, DYNC1H1, DYNC1LI1, DYNLT1, E2F1, ECSIT, ECT2,
EED, EFNB2, EGF, EGFR, EHD2, EIF2A, EIF2S1, EIF3A, EIF3C, EIF3E, EIF3G, EIF4A2, EIF4A3, EIF4E, EIF4G1, EIF4G2, ELMO1, ELN, ELSPBP1, ENG, EP300, EPB41, EPB41L3, EPM2A, EPOR,
EPS15, ERC1, ERCC6, ERCC8, EREG, ERP44, ESPL1, ESRRG, ETFA, EVPL, EXOC2, EXOC7, EXOC8, EXOSC1, EXOSC10, EXOSC2, EXOSC3, EXOSC4, EXOSC5, EXOSC6, EXOSC7, EXOSC8, EXOSC9, EZR, F10,
F13A1, F2, F5, F8, F9, FADD, FANCF, FAS, FBLN5, FBN1, FBXO42, FCGR2A, FCGRT, FDX1, FGA, FGB, FGF1, FGF14, FGF2, FGFR1, FGFR2, FGG, FHL1, FHOD3, FLII,
FLNA, FLOT2, FN1, FNBP1, FOXI1, FOXJ1, FSCN1, FTH1, FTL, FUS, FXN, FYB1, FYN, G3BP1, GABARAPL2, GABRA1, GABRB2, GABRB3, GABRG2, GABRR1, GALT, GAS6, GBP5, GEMIN2, GEMIN4,
GEMIN5, GEMIN6, GEMIN7, GEMIN8, GH1, GINS4, GJA1, GJA5, GJB1, GJB2, GJB6, GJC2, GNA11, GNB5, GOLGA2, GOLGA5, GON4L, GP1BA, GP1BB, GP6, GP9, GPER1, GPN1, GRIA2, GRIN1,
GRIN2B, GRIN3A, GSK3B, GSN, GTF2B, GTF2F1, GZMA, H1-8, H2AZ1, H3-4, H3C1, H3C2, H4C16, HAS1, HAS2, HAT1, HAUS8, HBB, HBG2, HCK, HDAC1, HDAC3, HGF, HGS, HIP1,
HIP1R, HIRA, HJURP, HLA-B, HMCN1, HMGB1, HMGB2, HOXB1, HOXB2, HOXB3, HOXB6, HOXD13, HSP90AA1, HSPA1A, HSPA4, HSPA5, HSPB1, HSPE1, HSPG2, HTR3A, HTR6, IAPP, IBA57, ICAM1, ICAM3,
ID4, IFITM1, IFNB1, IGF1, IGF1R, IGF2BP1, IGHA1, IGHD, IGL, IK, IKBKB, IKBKE, IKBKG, IL15, IL15RA, IL1B, IL2, IL4, IL5RA, IL6, IL6R, IL7, ILF2, ILF3, ILK,
IMPDH2, INO80, INPPL1, INS, IPCEF1, IQGAP1, IRAK1, IRAK4, IRF2BP1, IRF3, ISCA1, ISCU, ITGA2B, ITGA4, ITGA5, ITGAL, ITGAM, ITGAV, ITGB1, ITGB2, ITGB3, ITGB5, ITPR1, JMY, JPH1,
JPH2, JUP, KARS1, KAT2B, KAT7, KCND3, KCNE1, KCNH2, KCNJ11, KCNJ8, KCNMA1, KCNN4, KCNQ1, KCNQ2, KCNQ3, KCNQ4, KCNQ5, KDR, KIF11, KIF15, KIF24, KIF2A, KIF2B, KIF2C, KIF4A,
KIFC1, KIR2DS2, KLHL20, KLK1, KMT2A, KMT2D, KNG1, KNL1, KNSTRN, KPNA2, KPNB1, KRT8, KRTAP1-1, KSR1, LASP1, LAT, LBR, LCP1, LCP2, LDB1, LDLRAP1, LGALS1, LGALS3, LGALS3BP, LIG4,
LIMK2, LIMS1, LMAN1L, LMNA, LMNB1, LMNB2, LMO2, LOXL1, LPA, LRRK2, LRWD1, LSM14A, LTB4R2, LTBP1, LTBP2, LY96, MAD1L1, MAD2L1, MAD2L1BP, MALT1, MAML1, MAML2, MAP2K1, MAP2K2, MAP3K7,
MAP7D3, MAP9, MAPK1, MAPK14, MAPK3, MAPK8, MAPKAP1, MAPRE2, MAPT, MARK2, MASP1, MASP2, MATN1, MATN3, MBL2, MBP, MCM10, MCM6, MCM8, MCPH1, MCRS1, MDC1, MDM2, MED1, MEGF10,
MET, MIF4GD, MIR122, MIR129-1, MIR129-2, MIR210, MIS12, MLST8, MMP1, MMP14, MMP15, MMP16, MMP2, MMRN1, MMS19, MRPL44, MRPS16, MRPS22, MT-ND1, MT-ND2, MTA1, MTG1, MTG2, MTM1, MTOR,
MTTP, MX1, MX2, MYBPC3, MYBPH, MYC, MYH10, MYH7, MYH9, MYL2, MYLK, MYO1B, MYPN, NAP1L1, NAP1L2, NAP1L4, NASP, NAXE, NBN, NCAPD3, NCAPG2, NCAPH2, NCF1, NCF1C, NCF2,
NCF4, NCK1, NCKIPSD, NCOR2, NCSTN, NDC80, NDEL1, NDRG1, NDUFA1, NDUFAF1, NDUFAF3, NDUFAF4, NDUFAF5, NDUFAF6, NDUFAF7, NDUFS4, NDUFS6, NDUFS7, NDUFS8, NEB, NEDD1, NEDD4, NEDD4L, NEFM, NEK2,
NEK4, NEK7, NEU1, NEWENTRY, NF1, NFASC, NFE2L2, NFKB1, NFU1, NFYA, NFYB, NFYC, NHERF1, NHP2, NLRP3, NME1, NOD2, NOL3, NOLC1, NOP10, NOP56, NOP58, NOS1, NOS3, NOTCH1,
NOX1, NOX3, NPHS1, NPM1, NPM2, NPM3, NR1I2, NR3C1, NSL1, NSUN2, NT5C3A, NTF4, NTRK1, NTRK2, NUBPL, NUCB1, NUCLEOLIN, NUMA1, NUMB, NUP107, NUP153, NUP160, NUP214, NUP62, NUSAP1,
OCLN, OCRL, ORAI1, ORAI3, ORC1, ORC2, P4HB, PABPC1, PALLD, PARD3, PARP1, PARVA, PATL1, PAXX, PCCB, PCM1, PCNA, PDCD11, PDCD6IP, PDCL, PDE3A, PDIA3, PECAM1, PEG3, PES1,
PET100, PET117, PEX16, PEX19, PEX2, PGR, PHGDH, PICALM, PIK3C2A, PIK3CG, PKD2, PKP1, PKP2, PKP4, PLAT, PLAU, PLAUR, PLEC, PLG, PLIN3, PLK1, PLK4, PLN, PML, PNPT1,
POC1B, POC5, POLG, POLR1A, POLR1C, POLR1D, POLR2A, POLR2M, POM121, POMP, POSTN, POT1, PPARD, PPARGC1A, PPFIA2, PPFIBP1, PPIA, PPL, PPM1G, PPP1CA, PPP1R12A, PPP1R8, PPP1R9B, PPP2CA, PPP2R1A,
PPP2R2A, PPP2R5C, PRIMA1, PRKCA, PRKCB, PRKCD, PRKCQ, PRKCZ, PRKDC, PRKN, PRMT1, PRNP, PRPF19, PRPF3, PRPF4, PRPF6, PRUNE1, PSEN1, PSEN2, PSMA4, PSMA7, PSMB2, PSMB8, PSMC4, PSMD11,
PSME3, PTBP1, PTEN, PTGS2, PTK2, PTP4A3, PTPN12, PTTG1, PUM2, PXN, PYCARD, QDPR, RAB11A, RAB11FIP1, RAB14, RAB18, RAB1A, RAB1B, RAB35, RAB43, RAC1, RAC2, RACGAP1, RAD51, RAD51C,
RAD52, RAG1, RALA, RAMP1, RAN, RANBP2, RARA, RBBP4, RBCK1, RBPJ, RBX1, RCC1, RECQL4, RER1, RFK, RFX1, RGCC, RGS7, RHAG, RHOA, RHOBTB2, RIC3, RIC8A, RICTOR, RIOX2,
RIPK1, RIPK2, RMND1, RND3, RNF31, RNF8, RNGTT, ROCK1, ROCK2, RPA1, RPGRIP1, RPGRIP1L, RPS19, RPS3, RPS6, RPS6KA3, RPTOR, RRM2B, RRP9, RS1, RSAD2, RSF1, RUNX1, RUVBL1, RUVBL2,
RXRA, RYR2, S100A4, SART3, SATB1, SCARB1, SCN8A, SCO1, SCO2, SCRIB, SDHAF1, SEC13, SEC16A, SEC23A, SEC23IP, SEC24B, SEC31A, SEH1L, SEL1L, SENP6, SEPTIN4, SEPTIN5, SEPTIN8, SERPINA1, SERPINE1,
SET, SF1, SF3B1, SFTPA1, SFTPA2, SFTPB, SFTPC, SGCB, SGO1, SHC1, SHH, SIGMAR1, SIN3A, SIRT1, SKAP2, SKP1, SLBP, SLC12A7, SLC22A2, SLC24A5, SLC25A4, SLC25A5, SLC3A1, SLC4A1, SLC6A3,
SLC6A4, SLC9A3, SLC9A5, SLC9B2, SLU7, SMAD2, SMARCA4, SMARCB1, SMN1, SMN2, SMPD1, SNAR-E, SNCA, SNCB, SNCG, SND1, SNORD3A, SNRNP48, SNRPD1, SNU13, SOAT1, SOAT2, SOCS3, SOD1, SOD2,
SORBS2, SP100, SPAG1, SPARC, SPARCL1, SPIDR, SPINK7, SPTA1, SQSTM1, SRC, SRP19, SRPK1, SRRM1, SS18, SSH1, SSH2, SSH3, SSRP1, SSTR1, SSTR5, ST14, STARD13, STAT3, STAT6, STAU1,
STIL, STIM1, STIP1, STK11, STMN1, STRA13, STRADA, STRAP, STX3, STXBP1, STXBP2, SUGT1, SUN1, SURF1, SVIP, SYMPK, SYT1, SYVN1, TACC3, TADA2A, TADA3, TAF5, TAF7, TAL1, TAMALIN,
TANK, TAP1, TAP2, TAPBP, TARDBP, TBCD, TBCE, TBK1, TCAP, TCF7L2, TECPR1, TERC, TERF1, TERF2, TERT, TGFB1, TGFB3, TGIF1, TGM3, THBS1, TIA1, TIAL1, TIMM23, TIMMDC1, TINF2,
TJP1, TLK1, TLR4, TMEM70, TMPO, TMSB10, TNC, TNFAIP3, TNFRSF10D, TNFSF10, TNFSF11, TNKS, TNPO1, TNRC6A, TOMM22, TOMM7, TOP3A, TP53, TP53BP1, TP73, TPM1, TPP2, TPX2, TRAF6, TRAPPC3,
TRD, TRIM5, TRIM63, TRPC1, TRPC6, TRPM2, TRPM4, TRPM6, TRPM7, TRPM8, TRPV1, TRPV4, TRPV6, TSG101, TSPY1, TSPYL2, TTBK2, TTC19, TTK, TTN, TTR, TUBA1A, TUBB, TUBB1, TUBB3,
TUBG1, TXNL4A, U2AF1, U2AF2, UBAP1, UBD, UBE2C, UBE2J1, UBE2J2, UBE2S, UBE2V2, UBE3A, UGT1A6, UPF1, UPF3B, UQCC1, UQCC2, UTRN, VAC14, VASP, VCAN, VCP, VDAC1, VDAC3, VEGFA,
VHL, VIM, VPS4A, VPS4B, VPS52, VPS53, VPS54, VRK1, VTA1, VTN, VWA1, VWF, WAS, WASF2, WASF3, WASL, WDHD1, WDR12, WDR5, WFS1, WIPF1, WNT3A, WTIP, XPC, XPO1,
XRCC4, XRCC5, XRCC6, YBX3, YRDC, YWHAZ, YY1, ZAP70, ZBTB17, ZBTB33, ZMYND11, ZWINT
